Gene list: Heart-L1-Mesothelial
Species: Homo sapiens
Database: Enrichr library Azimuth 2023
Set type: marker genes of a cell type
Resource: https://azimuth.hubmapconsortium.org/

Genes (9):
- C3 (complement C3)
- GFPT2 (glutamine--fructose-6-phosphate transaminase 2)
- HAS1 (hyaluronan synthase 1)
- KCNT2 (potassium sodium-activated channel subfamily T member 2)
- PDZRN4 (PDZ domain containing ring finger 4)
- PRG4 (proteoglycan 4)
- SLC39A8 (solute carrier family 39 member 8)
- WT1 (WT1 transcription factor)
- WWC1 (WW and C2 domain containing 1)
